# suramin binding (GO:0043924)

Organism: Mus musculus
Source: miEAA, GO Annotations indirect mature

microRNAs (7):
- mmu-miR-1943-5p
- mmu-miR-425-5p
- mmu-miR-185-5p
- mmu-miR-882
- mmu-miR-3473a
- mmu-miR-883b-5p
- mmu-miR-17-5p
